Organism: Homo sapiens
Source: miEAA, GO Annotations indirect mature

microRNAs (471):
hsa-miR-302a-3p, hsa-miR-5693, hsa-miR-4755-3p, hsa-miR-3941, hsa-miR-3616-5p, hsa-miR-6751-3p, hsa-miR-579-3p, hsa-miR-4286, hsa-miR-6129, hsa-miR-455-3p, hsa-miR-6739-5p, hsa-miR-3685, hsa-miR-450a-5p, hsa-miR-4739, hsa-miR-4728-5p, hsa-miR-1294, hsa-miR-6792-5p, hsa-miR-4649-5p, hsa-miR-548e-5p, hsa-miR-520c-3p, hsa-miR-4670-3p, hsa-miR-452-5p, hsa-miR-1321, hsa-miR-6086, hsa-miR-296-5p,
hsa-miR-373-3p, hsa-miR-644a, hsa-miR-1539, hsa-miR-6130, hsa-miR-20b-5p, hsa-miR-548g-5p, hsa-miR-4722-5p, hsa-miR-4723-3p, hsa-miR-605-5p, hsa-miR-8063, hsa-miR-1912-3p, hsa-miR-658, hsa-miR-6825-5p, hsa-miR-662, hsa-miR-30b-5p, hsa-miR-25-3p, hsa-miR-4735-3p, hsa-miR-3671, hsa-miR-7111-3p, hsa-miR-575, hsa-miR-4638-5p, hsa-miR-513a-5p, hsa-miR-26b-5p, hsa-miR-4676-5p, hsa-miR-219a-2-3p,
hsa-miR-6797-5p, hsa-miR-5690, hsa-miR-148a-5p, hsa-miR-483-5p, hsa-miR-6715b-3p, hsa-miR-6823-3p, hsa-miR-3620-3p, hsa-miR-498-5p, hsa-miR-548f-5p, hsa-miR-372-5p, hsa-miR-3926, hsa-miR-1185-2-3p, hsa-miR-221-3p, hsa-let-7e-5p, hsa-miR-6808-5p, hsa-miR-4531, hsa-miR-4668-3p, hsa-miR-3187-3p, hsa-miR-25-5p, hsa-miR-216b-3p, hsa-miR-4779, hsa-miR-4435, hsa-miR-660-3p, hsa-miR-4455, hsa-miR-1228-3p,
hsa-miR-203b-3p, hsa-miR-7704, hsa-miR-374c-5p, hsa-miR-4295, hsa-miR-122-5p, hsa-miR-371a-5p, hsa-miR-146a-5p, hsa-miR-106a-5p, hsa-miR-1251-3p, hsa-miR-486-3p, hsa-miR-527, hsa-miR-3934-5p, hsa-miR-548g-3p, hsa-miR-6769b-3p, hsa-miR-6785-5p, hsa-miR-6802-3p, hsa-miR-4772-3p, hsa-miR-3135b, hsa-miR-1303, hsa-miR-1183, hsa-miR-4700-3p, hsa-miR-1307-3p, hsa-miR-410-3p, hsa-miR-4478, hsa-miR-5186,
hsa-miR-6888-3p, hsa-miR-92b-3p, hsa-miR-6127, hsa-miR-4325, hsa-miR-128-3p, hsa-miR-3178, hsa-miR-520b-3p, hsa-miR-615-3p, hsa-miR-3666, hsa-miR-6858-3p, hsa-miR-4781-3p, hsa-miR-7977, hsa-miR-1-3p, hsa-miR-4724-5p, hsa-miR-7-5p, hsa-miR-155-3p, hsa-miR-106b-5p, hsa-miR-3123, hsa-miR-4538, hsa-miR-6080, hsa-miR-130b-3p, hsa-miR-222-3p, hsa-miR-1228-5p, hsa-miR-520e-3p, hsa-miR-6848-5p,
hsa-miR-6729-5p, hsa-miR-3117-3p, hsa-miR-6132, hsa-miR-513c-3p, hsa-miR-6083, hsa-miR-7160-5p, hsa-miR-3919, hsa-miR-616-5p, hsa-miR-1266-3p, hsa-miR-193a-5p, hsa-miR-7158-3p, hsa-miR-411-5p, hsa-miR-221-5p, hsa-miR-6865-3p, hsa-miR-6721-5p, hsa-miR-655-3p, hsa-miR-6836-5p, hsa-miR-203a-3p, hsa-miR-516a-3p, hsa-miR-381-5p, hsa-miR-3910, hsa-miR-548n, hsa-miR-132-3p, hsa-miR-3606-5p, hsa-let-7d-5p,
hsa-miR-6846-5p, hsa-miR-1226-3p, hsa-miR-1247-3p, hsa-miR-6510-3p, hsa-miR-3606-3p, hsa-miR-6820-5p, hsa-miR-138-2-3p, hsa-let-7f-2-3p, hsa-miR-6817-3p, hsa-miR-92a-3p, hsa-miR-19b-3p, hsa-miR-146b-5p, hsa-miR-1304-3p, hsa-miR-3169, hsa-miR-6731-5p, hsa-miR-22-3p, hsa-miR-375-3p, hsa-miR-155-5p, hsa-miR-361-3p, hsa-miR-4654, hsa-miR-219b-3p, hsa-miR-98-5p, hsa-miR-192-5p, hsa-miR-142-3p, hsa-miR-19a-3p,
hsa-miR-4759, hsa-miR-485-5p, hsa-miR-32-5p, hsa-miR-4279, hsa-miR-744-3p, hsa-miR-4786-5p, hsa-miR-940, hsa-miR-4635, hsa-miR-7703, hsa-miR-29b-3p, hsa-miR-6134, hsa-miR-588, hsa-miR-93-3p, hsa-miR-129-5p, hsa-miR-6894-5p, hsa-miR-3605-5p, hsa-miR-1185-1-3p, hsa-miR-624-3p, hsa-miR-8085, hsa-miR-6748-5p, hsa-miR-146b-3p, hsa-miR-500a-5p, hsa-miR-197-3p, hsa-miR-223-3p, hsa-miR-4736,
hsa-miR-504-3p, hsa-miR-4771, hsa-miR-4756-3p, hsa-miR-573, hsa-miR-30a-5p, hsa-miR-1258, hsa-miR-3121-3p, hsa-let-7a-5p, hsa-miR-3120-5p, hsa-miR-1185-5p, hsa-miR-423-3p, hsa-miR-1249-5p, hsa-miR-301b-3p, hsa-miR-4716-5p, hsa-miR-4662a-5p, hsa-miR-140-5p, hsa-miR-3198, hsa-let-7b-5p, hsa-miR-651-5p, hsa-miR-6133, hsa-miR-3613-3p, hsa-miR-6502-3p, hsa-miR-4756-5p, hsa-miR-4639-3p, hsa-miR-2114-3p,
hsa-miR-520a-3p, hsa-miR-6890-5p, hsa-miR-4649-3p, hsa-miR-18a-5p, hsa-miR-302c-3p, hsa-miR-3911, hsa-miR-150-5p, hsa-miR-764, hsa-miR-501-5p, hsa-miR-503-3p, hsa-miR-20a-5p, hsa-miR-377-5p, hsa-miR-8485, hsa-miR-4284, hsa-miR-4684-5p, hsa-miR-4694-5p, hsa-miR-2392, hsa-miR-7162-3p, hsa-miR-548av-3p, hsa-miR-3149, hsa-miR-1250-3p, hsa-miR-1278, hsa-miR-4430, hsa-miR-6516-5p, hsa-miR-4698,
hsa-miR-4737, hsa-miR-125a-5p, hsa-miR-6741-3p, hsa-let-7g-5p, hsa-miR-372-3p, hsa-miR-4769-5p, hsa-miR-607, hsa-miR-367-3p, hsa-miR-513a-3p, hsa-miR-302b-3p, hsa-miR-526b-3p, hsa-miR-7847-3p, hsa-miR-202-3p, hsa-miR-30e-5p, hsa-miR-4446-3p, hsa-miR-6878-3p, hsa-miR-636, hsa-miR-1178-5p, hsa-miR-3652, hsa-miR-431-5p, hsa-miR-4757-5p, hsa-miR-502-5p, hsa-miR-891a-3p, hsa-miR-6730-5p, hsa-miR-4522,
hsa-miR-190a-3p, hsa-miR-8083, hsa-miR-519c-3p, hsa-miR-3190-5p, hsa-miR-4468, hsa-miR-34b-3p, hsa-miR-574-5p, hsa-miR-3153, hsa-miR-429, hsa-miR-23b-3p, hsa-miR-7150, hsa-miR-300, hsa-miR-653-5p, hsa-miR-329-3p, hsa-miR-149-5p, hsa-miR-618, hsa-miR-124-3p, hsa-miR-1273h-3p, hsa-miR-26a-5p, hsa-miR-5585-3p, hsa-miR-6720-3p, hsa-miR-200b-3p, hsa-miR-130a-3p, hsa-miR-3679-5p, hsa-miR-3679-3p,
hsa-miR-18b-5p, hsa-miR-34a-5p, hsa-miR-10a-5p, hsa-miR-6880-5p, hsa-miR-6499-3p, hsa-miR-1295b-5p, hsa-miR-1306-5p, hsa-miR-3907, hsa-miR-4306, hsa-miR-1827, hsa-miR-6784-5p, hsa-miR-4680-3p, hsa-miR-518a-5p, hsa-miR-548c-3p, hsa-miR-519b-3p, hsa-miR-6777-3p, hsa-miR-744-5p, hsa-miR-4446-5p, hsa-miR-6759-5p, hsa-miR-381-3p, hsa-miR-506-3p, hsa-miR-29a-3p, hsa-miR-4254, hsa-miR-330-5p, hsa-miR-1199-5p,
hsa-miR-2115-5p, hsa-miR-301a-3p, hsa-miR-122b-5p, hsa-miR-147a, hsa-miR-578, hsa-let-7f-5p, hsa-miR-3681-3p, hsa-miR-4316, hsa-miR-216a-3p, hsa-miR-328-3p, hsa-miR-583, hsa-miR-520d-3p, hsa-miR-215-5p, hsa-miR-519a-3p, hsa-miR-30d-5p, hsa-miR-4500, hsa-miR-4537, hsa-miR-4763-3p, hsa-miR-4656, hsa-miR-302f, hsa-miR-6867-5p, hsa-miR-655-5p, hsa-miR-1207-5p, hsa-miR-1270, hsa-miR-218-5p,
hsa-miR-635, hsa-miR-4701-5p, hsa-miR-664b-3p, hsa-miR-125a-3p, hsa-miR-5192, hsa-miR-3689d, hsa-miR-1468-3p, hsa-miR-145-5p, hsa-miR-4524b-3p, hsa-miR-4693-5p, hsa-miR-196b-5p, hsa-miR-362-3p, hsa-miR-3976, hsa-miR-454-3p, hsa-miR-3191-3p, hsa-miR-4707-3p, hsa-let-7i-5p, hsa-miR-4280, hsa-miR-603, hsa-miR-5009-3p, hsa-miR-3674, hsa-miR-191-3p, hsa-miR-4266, hsa-miR-149-3p, hsa-miR-93-5p,
hsa-miR-3133, hsa-let-7c-5p, hsa-miR-615-5p, hsa-miR-519d-3p, hsa-miR-15b-5p, hsa-miR-206, hsa-miR-373-5p, hsa-miR-7162-5p, hsa-miR-4686, hsa-miR-6733-5p, hsa-miR-4282, hsa-miR-651-3p, hsa-miR-196a-5p, hsa-miR-6805-5p, hsa-miR-6851-5p, hsa-miR-193b-5p, hsa-miR-6774-5p, hsa-miR-3929, hsa-miR-493-3p, hsa-miR-5011-5p, hsa-miR-6832-5p, hsa-miR-665, hsa-miR-3166, hsa-miR-4482-5p, hsa-miR-4309,
hsa-miR-4644, hsa-miR-200c-3p, hsa-miR-6893-5p, hsa-miR-6746-5p, hsa-miR-185-5p, hsa-miR-8073, hsa-miR-193b-3p, hsa-miR-4453, hsa-miR-6073, hsa-miR-587, hsa-miR-9-5p, hsa-miR-548s, hsa-miR-371b-5p, hsa-miR-1182, hsa-miR-342-3p, hsa-miR-1277-5p, hsa-miR-153-5p, hsa-miR-1265, hsa-miR-552-3p, hsa-miR-10b-5p, hsa-miR-516b-3p, hsa-miR-6793-5p, hsa-miR-21-5p, hsa-miR-6744-3p, hsa-miR-484,
hsa-miR-17-5p, hsa-miR-363-3p, hsa-miR-198, hsa-miR-205-3p, hsa-miR-3650, hsa-miR-3664-5p, hsa-miR-942-5p, hsa-miR-500a-3p, hsa-miR-620, hsa-miR-675-5p, hsa-miR-3176, hsa-miR-6501-5p, hsa-miR-186-5p, hsa-miR-5696, hsa-miR-6840-3p, hsa-miR-5584-5p, hsa-miR-107, hsa-miR-548aw, hsa-miR-384, hsa-miR-6505-5p, hsa-miR-3130-5p, hsa-miR-3678-3p, hsa-miR-4510, hsa-miR-4789-5p, hsa-miR-4695-5p,
hsa-miR-6884-5p, hsa-miR-3714, hsa-miR-2467-3p, hsa-miR-1324, hsa-miR-6890-3p, hsa-miR-548x-5p, hsa-miR-3922-3p, hsa-miR-28-3p, hsa-miR-548aj-5p, hsa-miR-3934-3p, hsa-miR-3183, hsa-miR-629-3p, hsa-miR-335-5p, hsa-miR-4458, hsa-miR-302d-3p, hsa-miR-30c-5p, hsa-miR-4423-5p, hsa-miR-302e, hsa-miR-4789-3p, hsa-miR-5589-3p, hsa-miR-6883-5p

microRNA set: type I interferon-mediated signaling pathway (GO:0060337)
